# LIN9

Organism: Homo sapiens
Source: Harmonizome dataset Pathway Commons Protein-Protein Interactions
Set type: interacting protein
Association: protein-protein associations from low-throughput or high-throughput protein-protein interaction data
Measurement: association by data aggregation

lin-9 DREAM MuvB core complex component. This gene encodes a tumor suppressor protein that inhibits DNA synthesis and oncogenic transformation through association with the retinoblastoma 1 protein. The encoded protein also interacts with a complex of other cell cycle regulators to repress cell cycle-dependent gene expression in non-dividing cells. Alternatively spliced transcript variants encoding multiple isoforms have been observed for this gene. [provided by RefSeq, Jul 2012] (NCBI Entrez Gene Database, 286826)

Genes (49):
MYBL2, SIN3A, RPLP1, MYB, H4C6, CSTB, LIN52, MYL12A, NPM1, EIF4H, SRP9, NCOR1, LIN37, E2F5, ISCU, S100A7, SLC4A2, TFDP1, UBC, GSTM3, RBBP4, MYBL1, PDAP1, PARK7, HNRNPA2B1,
L3MBTL2, RBL1, B2M, MYL11, RBL2, RB1, CDK2, TFDP2, HSBP1, TBL1XR1, TMOD3, CCNE2, CDK3, HDAC3, PRDX5, TMLHE, NSFL1C, CCNA2, E2F4, LIN54, TSNAX, DYRK1A, GOLGA4, RPLP2

Link: http://www.ncbi.nlm.nih.gov/gene/286826
